Organism: Homo sapiens
Source: miEAA, miRTarBase mature

microRNAs (7):
- hsa-miR-3929
- hsa-miR-329-5p
- hsa-miR-4478
- hsa-miR-4464
- hsa-miR-6509-5p
- hsa-miR-4748
- hsa-let-7b-5p

microRNA set: DCD
